mitotic spindle assembly
Schizosaccharomyces pombe, Gene Ontology annotations

Mitotic bipolar spindle assembly begins with spindle microtubule nucleation from the separated spindle pole body, includes spindle elongation during prometaphase, and is complete when all kinetochores are stably attached the spindle, and the spindle assembly checkpoint is satisfied.

Identifier: GO:0090307
Synonyms: spindle assembly involved in mitosis
Parent terms: is a mitotic spindle organization; is a spindle assembly; part of mitotic sister chromatid segregation
Child terms with annotated genes: mitotic spindle midzone assembly (5); mitotic spindle formation (spindle phase one) (9); mitotic spindle formation (spindle phase two) (2); microtubule anchoring at mitotic spindle pole body (4)
Aspect: biological process
Evidence codes: IBA biological aspect of ancestor; IEA electronic annotation; IGI genetic interaction; IMP mutant phenotype

Genes annotated directly (12):
- alp14 (microtubule polymerase alp14): involved in, IMP PMID:11432827
- alp4 (gamma tubulin complex GCP2 subunit Alp4): involved in, IMP PMID:11080156
- alp6 (gamma tubulin complex GCP3 subunit Alp6): involved in, IMP PMID:11080156
- alp7 (kinetochore-associated protein Alp7): involved in, IMP PMID:14742702; IMP PMID:24937146; IMP PMID:25057016
- cam1 (calmodulin): involved in, IMP PMID:9264467
- cut7 (kinesin-5 family plus-end directed microtubule motor, bimC subfamily Cut7): involved in, IBA
- klp2 (kinesin-14 family minus-end directed microtubule motor Klp2): involved in, IBA; IEA
- klp6 (kinesin-8 family plus-end directed microtubule motor Klp6): involved in, IEA
- mzt1 (putative mitotic spindle organizing protein Mzt1): involved in, IMP PMID:24006493; IBA
- peg1 (CLASP family microtubule-associated protein): involved in, IMP PMID:16951255; IBA
- pkl1 (kinesin-14 family minus-end directed microtubule motor Pkl1): involved in, IGI with gtb1 PMID:19838064; IBA
- wdr8 (WD repeat-containing protein): involved in, IBA

Shown not to apply (1):
- brr6 (nuclear envelope protein Brr6/Brl1): involved in, IMP PMID:22042620

Further genes annotated to more specific terms (7):
pcp1, klp5, msd1, dam1, ase1, nuf2, gtb1
